B3GALT6-related congenital disorder of glycosylation
Homo sapiens, GenCC gene-disease validity submissions

Identifier: MONDO:0100586

Genes (1):
- B3GALT6 (beta-1,3-galactosyltransferase 6): definitive (autosomal recessive, ClinGen) PMID:23664117 PMID:23664118; strong (autosomal recessive, PanelApp Australia) PMID:23664117 PMID:23664118
